# antigen processing and presentation of lipid antigen via mhc class ib

Organism: Homo sapiens
Source: Harmonizome dataset GO Biological Process Annotations
Set type: biological process
Association: gene-biological process associations from curated gene annotations
Measurement: association by literature curation

The process in which an antigen-presenting cell expresses lipid antigen in association with an MHC class Ib protein complex on its cell surface, including lipid extraction, degradation, and transport steps for the lipid antigen both prior to and following assembly with the MHC protein complex. The lipid antigen may originate from an endogenous or exogenous source of lipid. Class Ib here refers to non-classical class I molecules, such as those of the CD1 family. (Gene Ontology, GO_0048003)

Genes (7):
- AP3D1 (adaptor related protein complex 3 subunit delta 1)
- AP3B1 (adaptor related protein complex 3 subunit beta 1)
- CD1B (CD1b molecule)
- CD1A (CD1a molecule)
- CD1C (CD1c molecule)
- CD1D (CD1d molecule)
- CD1E (CD1e molecule)

Link: http://amigo.geneontology.org/amigo/term/GO:0048003
